Gene list: Pituitary Female 50-59
Species: Homo sapiens
Database: Enrichr library GTEx Tissues V8 2023
Set type: genes expressed above or below average in a tissue or tissue sample
Resource: https://gtexportal.org/home/

Up-regulated or higher (100):
- ALK (ALK receptor tyrosine kinase)
- ARFGAP1 (ARF GTPase activating protein 1)
- ARHGAP36 (Rho GTPase activating protein 36)
- ASIC4 (acid sensing ion channel subunit family member 4)
- BAIAP3 (BAI1 associated protein 3)
- BPIFB4 (BPI fold containing family B member 4)
- C14orf39 (chromosome 14 open reading frame 39)
- C2CD4A (C2 calcium dependent domain containing 4A)
- C2orf15 (chromosome 2 open reading frame 15)
- CDKN2A (cyclin dependent kinase inhibitor 2A)
- CDRT4 (CMT1A duplicated region transcript 4)
- CERK (ceramide kinase)
- CFAP47 (cilia and flagella associated protein 47)
- CFC1 (cryptic, EGF-CFC family member 1)
- CGA (glycoprotein hormones, alpha polypeptide)
- CGB3 (chorionic gonadotropin subunit beta 3)
- CGB5 (chorionic gonadotropin subunit beta 5)
- CHGB (chromogranin B)
- CHST8 (carbohydrate sulfotransferase 8)
- CITED1 (Cbp/p300 interacting transactivator with ED-rich tail 1)
- CNGA3 (cyclic nucleotide gated channel subunit alpha 3)
- COL11A2 (collagen type XI alpha 2 chain)
- COL22A1 (collagen type XXII alpha 1 chain)
- CRYBA2 (crystallin beta A2)
- CSH1 (chorionic somatomammotropin hormone 1)
- CSH2 (chorionic somatomammotropin hormone 2)
- CSHL1 (chorionic somatomammotropin hormone like 1)
- DGKK (diacylglycerol kinase kappa)
- DLK1 (delta like non-canonical Notch ligand 1)
- DMRTC1B (DMRT like family C1B)
- DRD2 (dopamine receptor D2)
- FAM163A (family with sequence similarity 163 member A)
- FBXO16 (F-box protein 16)
- FFAR4 (free fatty acid receptor 4)
- FOXO6 (forkhead box O6)
- FSHB (follicle stimulating hormone subunit beta)
- GAGE10 (G antigen 10)
- GAL (galanin and GMAP prepropeptide)
- GCK (glucokinase)
- GH1 (growth hormone 1)
- GHRHR (growth hormone releasing hormone receptor)
- GHSR (growth hormone secretagogue receptor)
- GJB7 (gap junction protein beta 7)
- GJD2 (gap junction protein delta 2)
- GNAS (GNAS complex locus)
- GNB3 (G protein subunit beta 3)
- GNRHR (gonadotropin releasing hormone receptor)
- GPR148 (G protein-coupled receptor 148)
- GPR50 (G protein-coupled receptor 50)
- HTATSF1 (HIV-1 Tat specific factor 1)
- HTN3 (histatin 3)
- IGSF1 (immunoglobulin superfamily member 1)
- INSM1 (INSM transcriptional repressor 1)
- KSR2 (kinase suppressor of ras 2)
- LHB (luteinizing hormone subunit beta)
- LHX3 (LIM homeobox 3)
- MYO15A (myosin XVA)
- NEUROD4 (neuronal differentiation 4)
- NLRP1 (NLR family pyrin domain containing 1)
- NNAT (neuronatin)
- NPTX2 (neuronal pentraxin 2)
- OR13C2 (olfactory receptor family 13 subfamily C member 2)
- OR13C9 (olfactory receptor family 13 subfamily C member 9)
- OTOS (otospiralin)
- PCDHB1 (protocadherin beta 1)
- PCSK1N (proprotein convertase subtilisin/kexin type 1 inhibitor)
- PHF21B (PHD finger protein 21B)
- PLD3 (phospholipase D family member 3)
- POMC (proopiomelanocortin)
- POU1F1 (POU class 1 homeobox 1)
- PRL (prolactin)
- PROP1 (PROP paired-like homeobox 1)
- PTPRN (protein tyrosine phosphatase receptor type N)
- RAX2 (retina and anterior neural fold homeobox 2)
- REC8 (REC8 meiotic cohesin complex component)
- RIIAD1 (regulatory subunit of type II PKA R-subunit domain containing 1)
- RIMBP2 (RIMS binding protein 2)
- RPH3AL (rabphilin 3A like (without C2 domains))
- RTBDN (retbindin)
- SCG5 (secretogranin V)
- SIX6 (SIX homeobox 6)
- SSTR5 (somatostatin receptor 5)
- TAC4 (tachykinin precursor 4)
- TBX19 (T-box transcription factor 19)
- TCP11X2 (t-complex 11 family, X-linked 2)
- TGFBR3L (transforming growth factor beta receptor 3 like)
- TMEM244 (transmembrane protein 244)
- TMEM61 (transmembrane protein 61)
- TPH2 (tryptophan hydroxylase 2)
- TRHR (thyrotropin releasing hormone receptor)
- TRPC3 (transient receptor potential cation channel subfamily C member 3)
- UBTFL1 (upstream binding transcription factor like 1)
- VMO1 (vitelline membrane outer layer 1 homolog)
- VWA7 (von Willebrand factor A domain containing 7)
- VWDE (von Willebrand factor D and EGF domains)
- ZBTB8B (zinc finger and BTB domain containing 8B)
- ZFR2 (zinc finger RNA binding protein 2)
- ZNF10 (zinc finger protein 10)
- ZNF667 (zinc finger protein 667)
- ZP1 (zona pellucida glycoprotein 1)
